# H1L

Organism: Caenorhabditis elegans
Source: Alliance of Genome Resources curated wild-type expression

Seam hypodermal cell, postembryonic blast cell

Genes expressed here (12):
- cdh-3 (Cadherin-3): (Nematoda Life Stage, in situ reporter) PMID:9012534
- ceh-16 (Homeobox protein engrailed-like ceh-16): (Nematoda Life Stage, in situ reporter) PMID:15659483
- cye-1 (G1/S-specific cyclin-E): (Nematoda Life Stage, immunohistochemistry) PMID:12606285
- egl-18 (Putative transcription factor egl-18): (Nematoda Life Stage, in situ reporter) PMID:23633508
- hbl-1 (C2H2-type domain-containing protein;Hunchback-like protein): (Nematoda Life Stage, in situ reporter) PMID:9917360
- lin-14 (Protein lin-14): (Nematoda Life Stage, immunohistochemistry) PMID:1916265; (Nematoda Life Stage, immunohistochemistry) PMID:2922060
- lin-22 (Helix-loop-helix protein lin-22): (L2 larva Ce, RNA in situ) PMID:29108019
- lon-3 (Cuticle collagen lon-3): (Nematoda Life Stage, in situ reporter) PMID:12019225
- nhr-168 (Nuclear Hormone Receptor family): (Nematoda Life Stage, in situ reporter) PMID:11997343
- peb-1 (FLYWCH-type zinc finger-containing protein peb-1): (Nematoda Life Stage, immunohistochemistry) PMID:15581870
- rnt-1 (Runt-related transcription factor rnt-1): (Nematoda Life Stage, in situ reporter) PMID:16236764
- unc-130 (Forkhead box protein unc-130): (Nematoda Life Stage, immunohistochemistry) PMID:11018015

Identifier: WBbt:0004766
Parent terms: is a seam cell; is a embryonic cell; is a H cell
